miR-383-5p.2 (seed AGAUCAG)
Homo sapiens, TargetScanHuman 8.0

Members: hsa-miR-383-5p.2 CAGAUCAGAAGGUGAUUGUGGCU

Method: default predictions from seed matches in 3' UTRs; a lower score predicts stronger repression

Cumulative weighted context++ score -0.4 or lower (11):
- KANSL1 (KAT8 regulatory NSL complex subunit 1)
- CTDNEP1 (CTD nuclear envelope phosphatase 1)
- HDAC2 (histone deacetylase 2)
- DDIAS (DNA damage induced apoptosis suppressor)
- OIP5 (Opa interacting protein 5)
- CSNK1D (casein kinase 1 delta)
- BMP2 (bone morphogenetic protein 2)
- PANK1 (pantothenate kinase 1)
- SEMA3A (semaphorin 3A)
- NNAT (neuronatin)
- HIBCH (3-hydroxyisobutyryl-CoA hydrolase)

Score from -0.4 to -0.2 (46):
- ACACB (acetyl-CoA carboxylase beta)
- AGFG1 (ArfGAP with FG repeats 1)
- ANKRD28 (ankyrin repeat domain 28)
- AP3M1 (adaptor related protein complex 3 subunit mu 1)
- ARL3 (ARF like GTPase 3)
- ATXN1L (ataxin 1 like)
- BCL2L2 (BCL2 like 2)
- C2orf68 (chromosome 2 open reading frame 68)
- CCNT2 (cyclin T2)
- CDK19 (cyclin dependent kinase 19)
- CIRBP (cold inducible RNA binding protein)
- EIF4B (eukaryotic translation initiation factor 4B)
- GABRQ (gamma-aminobutyric acid type A receptor subunit theta)
- GPHN (gephyrin)
- HACD2 (3-hydroxyacyl-CoA dehydratase 2)
- HIC2 (HIC ZBTB transcriptional repressor 2)
- HLA-DOA (major histocompatibility complex, class II, DO alpha)
- ITPK1 (inositol-tetrakisphosphate 1-kinase)
- KLHL21 (kelch like family member 21)
- LCOR (ligand dependent nuclear receptor corepressor)
- LRATD1 (LRAT domain containing 1)
- LRRC4C (leucine rich repeat containing 4C)
- MAPK6 (mitogen-activated protein kinase 6)
- MLLT3 (MLLT3 super elongation complex subunit)
- MOSPD1 (motile sperm domain containing 1)
- MSH6 (mutS homolog 6)
- MTDH (metadherin)
- NCK2 (NCK adaptor protein 2)
- NT5DC1 (5'-nucleotidase domain containing 1)
- ONECUT1 (one cut homeobox 1)
- OTUD7B (OTU deubiquitinase 7B)
- PAN3 (poly(A) specific ribonuclease subunit PAN3)
- PRKAG1 (protein kinase AMP-activated non-catalytic subunit gamma 1)
- PSMB5 (proteasome 20S subunit beta 5)
- PSME1 (proteasome activator subunit 1)
- RAB8A (RAB8A, member RAS oncogene family)
- RNF141 (ring finger protein 141)
- STRN3 (striatin 3)
- SYT2 (synaptotagmin 2)
- TCAF1 (TRPM8 channel associated factor 1)
- TMED10 (transmembrane p24 trafficking protein 10)
- TMEM26 (transmembrane protein 26)
- TMEM87A (transmembrane protein 87A)
- TPRA1 (transmembrane protein adipocyte associated 1)
- VEGFA (vascular endothelial growth factor A)
- VPS35 (VPS35 retromer complex component)

Score weaker than -0.2, or not scored (169):
RBM20, ZFHX3, SMYD4, NRP2, JMJD8, TMED7, SLC44A1, CDH6, KIF1B, AC129492.6, CRAMP1, ACADSB, SP1, FOXP2, UNC45B, ARSJ, PPEF1, CCDC171, PTRH2, SRCAP, POLR3G, ALG6, RGS7BP, MAPK1, AP2B1,
HECW2, B3GNT4, ANPEP, UGGT1, RP11-644F5.10, TPM3, POLH, LHX9, SPPL2A, SBK1, EMSY, NTNG1, ANKRD52, PURB, BCL2, RTL5, ZXDB, FOXN3, PSMA5, AFF4, CISD2, HIPK3, NAA40, GPR61, SATB1,
TLR3, GATA6, PLCXD3, POU4F2, RORB, BNC2, XKR4, ZDHHC5, IGF2, FECH, IL23R, DDX6, DUSP3, TIMM22, KLHL14, LMBRD2, KPNA6, MSI2, FRAT1, MAN2A1, NNMT, MAPK10, EIF4E, PCDH19, ERCC6L,
NSUN4, HNRNPDL, NKD1, UTP25, TRPS1, JAKMIP2, HIPK2, CNTN4, GRM5, STX16, LRATD2, GZF1, GDNF, SUPT3H, DSE, SP9, UQCR10, ITGB3BP, PRPF19, SMC2, DNAJC5, SLC14A2, DPP10, PTPN14, ANTXR2,
ARID2, TRIM71, PPARGC1A, PIWIL2, PAK3, SNX11, SLC7A6OS, POU3F3, NAP1L5, SYNGAP1, SUSD1, LIX1L, MEGF8, FAM120A, CIP2A, UVRAG, SHANK2, ELMOD3, TGFBR2, CRTC3, ZBTB21, SHE, TPR, COLEC10, FCHSD2,
HIVEP2, PPTC7, ANKH, MGA, FRRS1L, NCKAP1, PCP4L1, KMO, UBE2R2, UBXN10, TNIK, HOXD11, TMEM248, ETFBKMT, PBX1, WNT2B, DIP2A, MARCHF2, BCL11B, M6PR, MSRB3, RBM33, DGCR6L, UBXN7, GSTCD,
AP5M1, GRIA2, PAPPA2, RUNX1T1, NUP98, KDM2A, DENND2B, SPG11, BCL2L11, MAP2, HSPBAP1, RELCH, MAP3K9, DYNLL2, IGF2BP1, EIF5A2, SPRED3, CD180, CBX5
